# Short distal phalanx of the 2nd finger

Organism: Homo sapiens
Source: Human Phenotype Ontology gene annotations

Hypoplasia (congenital reduction in size) of the distal phalanx of the second finger.

Genes with this phenotype in their diseases (3):
- BMPR1B (bone morphogenetic protein receptor type 1B): brachydactyly type A1D (OMIM:616849, 2/2)
- COL2A1 (collagen type II alpha 1 chain): spondyloperipheral dysplasia (OMIM:271700, 1/1)
- HOXA13 (homeobox A13): hand-foot-genital syndrome (OMIM:140000, 1/1)

Identifier: HP:0009566
Synonyms: Hypoplastic terminal index finger phalanx; Hypoplastic/small distal phalanx of the 2nd finger; Short distal phalanx of the second finger; Short outermost bone of the index finger; Short terminal index finger phalanx
Parent terms: is a Short 2nd finger; is a Aplasia/Hypoplasia of the distal phalanx of the 2nd finger; is a Short distal phalanx of finger
